MP_ABNORMAL_METANEPHROS_MORPHOLOGY
Mus musculus, MSigDB 2026.2.Mm, Mammalian Phenotype Ontology

any structural anomaly of the primordium of the permanent kidney, which develops later than and caudal to the mesonephros, from the mesonephric duct and nephrogenic cord; the metanephros is an endocrine and metabolic organ that filters the blood and excretes the end products of body metabolism in the form of urine

Exact source: MP:0011364

Members (21):
Bcl2, Ctnnbip1, Dlg1, Dspp, Fgfrl1, Foxc1, Fras1, Gdf11, Grem1, Lamc1, Lgr4, Lhx1, Nf1, Osr1, Pax2, Pbx1, Plxnb1, Rdh10, Six1, Wnt4, Wt1
